Disease: hereditary spastic paraplegia 90B
Species: Homo sapiens
Database: Rat Genome Database disease ontology annotations
Description: A hereditary spastic paraplegia characterized by motor impairment and progressive lower limb spasticity that has material basis in homozygous mutation in the SPTSSA gene on chromosome 14q13.1.
Identifier: DOID:0070460
Synonyms: spastic paraplegia 90B, autosomal recessive; SPG90B
Parent terms: is a autosomal dominant disease; is a autosomal recessive disease; is a hereditary spastic paraplegia
Evidence codes: IAGP association of genotype and phenotype

Genes annotated directly (1):
- SPTSSA (serine palmitoyltransferase small subunit A): IAGP from ClinVar; IAGP from OMIM
